Transcription factor: ZNF174 (zinc finger protein 174)
Species: Homo sapiens
Database: ChEA3 tissue library, hematopoietic
Content: genes co-expressed with the factor in samples of this tissue

Co-expressed genes (300):
SDHCP2, RP11-876F14.2, RP11-152F13.13, PCNAP1, CYP27B1, HMGA1P7, REREP2Y, CORT, DEFB105B, GRPR, CSPG4P10, TMEM178A, SRSF9P1, SAMD11P1, SDHCP4, RPL23AP64, TEX29, GALNT8, METTL18, RP11-1134I14.6, BMAL1, ROBO2P1, KIF18A, OR7E96P, CTC-575C13.3,
RP11-1074O12.1, AC019206.1, MRPS33P2, RP11-549B18.3, RPL31P61, OR2L13, LCN1, SSTR3, HINT1P1, IGHVII-60-1, PCDH12, RP11-20I23.1, RPL35AP15, ENPP7P7, RP4-593M8.1, OR7E157P, RNFT1P3, HIGD1AP10, RP11-72B4.2, MSLNL, RP11-1036E20.7, OR5S1P, RP11-536C10.19, OR5D18, RP11-158I3.1,
AC069157.1, SLC25A15P1, GOLM1, CSN1S2AP, ILRUN, OR5L1, RPL23P10, RP11-18O11.1, RP11-2P2.1, TMEM177, OR51P1P, RP11-690D19.4, PPP2R1B, RP11-528A10.1, COPS5P1, RP11-486M3.2, RP11-385J1.3, FGF6, OR8V1P, CTD-2544L4.1, SNRPCP20, DDX3P2, CYCSP6, CTD-2258A20.3, RP13-395E19.4,
UCK1, RP11-447L10.1, RP11-1267H10.3, MAGOH2P, MROH8, IGLC5, CBX3P4, DNAJC19P5, TMEM273, PRSS45P, SPMIP6, NCAPD2P1, NMRK2, RP4-630C24.1, RPL17P46, AC138649.1, OR5BC1P, KRT18P42, ZNF502, TBX19, DUSP14, TRAJ40, PHACTR2P1, GLRA2, AK4P6,
KIF13B, DBIL5P, SCN8A, VPS50, MTND5P33, RP11-255E6.5, RP11-603B24.2, CH17-60O17.1, KBTBD8, RP11-44N17.1, FAM220BP, NDUFAF5, NDUFAB1P1, ACTR3BP5, DDX11L2, CYCSP38, EGLN3P1, PSRC1, CDC27P2, ISM2, SLC25A17, TRBV5-1, POLA2, RP11-211A18.1, OR4A44P,
BYSL, CCDC134, AL590762.11, DVL3, OR2Z1, AURKC, ASXL2, ADAM5, RP11-591L14.1, RPS12P28, AC008850.3, MUC16, RIPK3, SLC30A9, TRAT1, NEIL3, PRSS44P, AC113618.2, SMTNL1, PGC, NCOA5, SUDS3P1, RP11-54O7.10, AL139333.1, CHCHD4P4,
ZBTB17, AKR1B1P2, RPL7AP12, ZSWIM6, MKI67P1, ZPR1P1, XPNPEP2, RPL23AP6, PLS1, SKP2, BTBD10, SIGMAR1, NUS1P3, RP11-427P5.2, TAF9BP2, AC002069.5, RNF183, CTD-2139B15.1, RP11-446P9.1, YEATS2, CTC-459F4.7, SLC26A3, MTND5P17, LRRC42, TRIM60P16,
RGPD4, UAP1L1, MRE11, AGRP, BUD13, TWF1P1, RP11-367O10.1, MESP1, FKBP6, RP11-95P9.1, FAM219A, SLC7A6, RP11-62C3.8, N4BP2, ARMCX5, UBA2, KCTD3, AC010731.6, RP4-814D15.1, TRPC7, FEM1C, RNF113B, CTDSP2, CENPM, RP11-286H14.1,
RP11-887P2.3, CCNQP3, NUTF2P7, DNMT1, PEX39, FDPSP8, AC108059.2, AC005779.2, NSRP1P1, ISCA1P6, NRTN, STOX1, MCAT, OR10AD1, AURKAIP1, CCT4P2, UBQLN4, DPRXP5, MTHFSD, BAHD1, REXO4, GEMIN8P4, RP11-1G11.2, HMGB1P18, FAM149B1P1,
TRBJ1-2, OR6B3, PLAG1, KIAA0232, KRT38, SAMD9, RP11-438O11.1, UQCRFS1P3, OR5G3, ALG1L13P, ERI1, USP9YP21, TMEFF1, TPRX1P1, CLCP1, RPS17P14, SUCNR1, RP11-290L7.3, LIX1L, DDX52, ECT2L, NUP210P2, CEACAM7, MED8, B3GNT2P1,
RP11-1008M1.1, AC079395.1, AC090955.5, RP11-811O14.1, AC005488.11, RP11-1324A7.2, ABCB8, CHEK2P4, ZNF587B, NUP107, HNRNPA1P13, BNIP3P40, RP11-114M1.3, TUSC1, DUSP19, JRKL, HSFY2, UBE2NP1, CCT7P2, PGAM1P11, RP11-124G5.2, CENPO, GNPDA2, KRT80, MTCO1P18,
FZD5, UBE2FP3, RP11-338N12.1, TRBJ2-2P, KRT18P35, RP1-137F1.3, GOLGA6B, SLC6A2, OR7E125P, BRAT1, RP11-106E7.1, ANKRD61, CCDC69, KCTD9P5, GTF2H2C, AFAP1, GAS2, KPLCE, RP11-137J7.3, UBASH3B, ICE1, SUB1P4, MAN2A1, RANGAP1, ERGIC1
